# positive regulation of hemoglobin biosynthetic process

Organism: Macaca mulatta
Source: Gene Ontology annotations
Aspect: biological process
Evidence codes: IEA electronic annotation

Any process that activates or increases the frequency, rate or extent of the chemical reactions and pathways resulting in the formation of hemoglobin, an oxygen carrying, conjugated protein containing four heme groups and globin.

Genes annotated directly: involved in, IEA (5):
- LDB1 (LIM domain binding 1)
- SLC6A9 (solute carrier family 6 member 9)
- SLC25A37 (solute carrier family 25 member 37)
- ABCB10 (ATP binding cassette subfamily B member 10)
- KLF4 (KLF transcription factor 4)

Identifier: GO:0046985
Synonyms: positive regulation of haemoglobin biosynthesis; positive regulation of haemoglobin biosynthetic process; positive regulation of hemoglobin anabolism; positive regulation of hemoglobin biosynthesis; positive regulation of hemoglobin formation; positive regulation of hemoglobin synthesis
Parent terms: is a positive regulation of macromolecule biosynthetic process; is a regulation of hemoglobin biosynthetic process; is a positive regulation of protein metabolic process
Regulates: positively regulates hemoglobin biosynthetic process
